Organism: Homo sapiens
Source: Enrichr library Jensen COMPARTMENTS
Set type: proteins located in a subcellular compartment
Resource: http://compartments.jensenlab.org/

Genes (9):
- CHTOP (chromatin target of PRMT1)
- DDX39B (DExD-box helicase 39B)
- SARNP (SAP domain containing ribonucleoprotein)
- THOC1 (THO complex subunit 1)
- THOC2 (THO complex subunit 2)
- THOC3 (THO complex subunit 3)
- THOC5 (THO complex subunit 5)
- THOC6 (THO complex subunit 6)
- THOC7 (THO complex subunit 7)

Gene list: Transcription export complex
